Kinase: PTK2 (protein tyrosine kinase 2)
Organism: Homo sapiens
Source: KEA3, PhosphoSitePlus 2021 library
Content: substrates from PhosphoSitePlus

Substrates (16):
GRB7, SH3GL1, BCAR1, ITGB7, RET, CLDN11, BECN1, LAT, TRIO, RAC1, GIT1, ACTN1, ATP2B4, NANOG, PTK2, CDCP1
